# larval lateral VUM motor neuron of abdominal 2 neuromere

Organism: Drosophila melanogaster
Source: FlyBase phenotype annotations (phenotypic class, or the anatomical structure affected)

Larval lateral VUM motor neuron with its soma in the abdominal 2 neuromere. It forms type II synapses to a muscle cell of abdominal 2 lateral transverse muscle 2 and a muscle cell of abdominal 2 lateral transverse muscle 1 and a muscle cell of abdominal 2 lateral transverse muscle 4 and a muscle cell of abdominal 2 lateral transverse muscle 3 and a abdominal 2 segment border muscle cell and a muscle cell of abdominal 2 lateral oblique muscle 1.

Genes whose perturbation gives this phenotype (3):
- oc (ocelliless): oc<9> PMID:1997208
- sim (single-minded): sim<2> PMID:1997208
- sli (slit): sli<2> PMID:1997208

Identifier: FBbt:00002257
Synonyms: A2 lateral VUM MN; A2 MNSNa-II; abdominal 2 lateral VUM MN; abdominal 2 lateral VUM motor neuron; abdominal 2 MNSNa-II; abdominal 2 VUM3 neuron
Parent terms: is a larval abdominal 2 neuron; is a larval A1-7-innervating lateral VUM motor neuron
